# GOBP_POSITIVE_REGULATION_OF_EATING_BEHAVIOR

Organism: Homo sapiens
Source: MSigDB 2026.2.Hs, GO biological process

positive regulation of eating behavior

Members (6):
GHRL, GHSR, NPY, NPY1R, OPN3, OPRK1

Exact source: GO:1904000
